Phenotype: increased eye anterior chamber depth
Species: Mus musculus
Database: Mouse Genome Informatics, Mammalian Phenotype annotations of single-gene genotypes
Description: increased distance between the iris and the cornea at the center plane (maximum distance) of the eye anterior chamber compared to controls
Identifier: MP:0031213
Synonyms: deep eye anterior chamber
Parent terms: is a abnormal eye anterior chamber depth

Genes whose perturbation gives this phenotype (8):
- Bcar3 (breast cancer anti-estrogen resistance 3): Bcar3<tm1Lern>/Bcar3<tm1Lern> PMID:19365570
- Col8a1 (collagen, type VIII, alpha 1): Col8a1<tm1Bjro>/Col8a1<tm1Bjro> PMID:16051690
- Egr1 (early growth response 1): Egr1<tm1Jmi>/Egr1<tm1Jmi> PMID:17197510
- Fgf9 (fibroblast growth factor 9): Fgf9<Aca12>/Fgf9<Aca12> PMID:21858205; Fgf9<Aca12>/Fgf9<+> PMID:21858205
- Sh3pxd2b (SH3 and PX domains 2B): Sh3pxd2b<nee>/Sh3pxd2b<nee> PMID:19669234
- Tdrd7 (tudor domain containing 7): Tdrd7<nmf166>/Tdrd7<nmf166>; Tdrd7<nmf166>/Tdrd7<nmf166> PMID:21436445
- Wdr45 (WD repeat domain 45): Wdr45<em1Wrst>/Wdr45<em1Wrst> PMID:34043061; Wdr45<em1Wrst>/Y PMID:34043061
- Zfp469 (zinc finger protein 469): Zfp469<em1Chms>/Zfp469<em1Chms> PMID:34368841
